pancreatic acinar cell adenocarcinoma
Rattus norvegicus, Rat Genome Database disease ontology annotations

A pancreatic adenocarcinoma that has material basis in cells with morphological resemblance to acinar cells and is associated with increased serum lipase.

Identifier: DOID:5742
Synonyms: pancreatic acinar cell carcinoma
Parent terms: is a acinar cell carcinoma; is a pancreatic adenocarcinoma
Evidence codes: IEP expression pattern; ISO sequence orthology

Genes annotated directly (2):
- Src (SRC proto-oncogene, non-receptor tyrosine kinase): disease progression, IEP PMID:8569183
- Braf (B-Raf proto-oncogene, serine/threonine kinase): ISO PMID:25266736
